Transcription factor: TCF15 (transcription factor 15)
Species: Homo sapiens
Database: ChEA3 tissue library, cervix
Content: genes co-expressed with the factor in samples of this tissue

Co-expressed genes (300):
RP1-186E20.1, RPE65, GJA3, VAX1, TDRP, FAM169A, CES5AP1, C2CD4C, INA, GLDC, SNCB, USP44, HOXD1, BARX2, HBQ1, ADGRG6, SRXN1, RP11-436H11.1, CNN2, AC136612.1, MACROH2A2, PNMA8A, CBLN1, TP53TG3C, PCSK1N,
SLC8A2, ENTREP2, HMGB3P18, C2orf72, CFAP77, CUX2, DASS-161H22.6, GPC3, OTOL1, LIN28B, HSP90AA1, KAAG1, HOXA2, CA8, BEND4, RNASEH1P1, WASF3, NALF2, PAQR9, TMEM179, NF1P10, AC092013.1, RAB39B, OR8A1, GALNT18,
RP5-961K14.1, AC133551.1, PHF21B, RP11-510P12.1, TP53TG3F, IGFBPL1, CCT7P2, VTA1, SOX2, RP11-47A17.2, ACTL6B, DCDC2, NF1P8, PHYHIPL, CAMKV, MAGEA4, NKAIN1P1, RGS4, MKNK2P1, RP11-364B14.3, RP11-129H15.1, RP11-191H23.1, SOX8, GRID2, AC243734.1,
ZNF280A, RP5-1033K19.2, GNAQP1, LRRC53, TMEM183AP1, HMX1, NPPC, SPRY1, UBC, KLHDC8A, TBC1D3P1, ELOCP18, BTG4, IGHV2OR16-5, RP11-165D20.1, SEMA3D, KIF1A, MMRN1, GS1-600G8.4, GABRD, RP11-404K5.1, SCGB3A2, GSTM3P1, NR5A2, CH17-13I23.1,
DRD5P2, MED15P8, CLIC4P3, KISS1R, RP11-81H14.4, TMEM88, PRRT4, CLUHP4, LDHBP3, GATA4, DEFB134, SPMIP2, DNAJB1, CNTNAP3P2, NLRP4, PCDH20, MRPS36P5, ACTG1P22, RP11-15H7.2, OLIG2, ZNF705D, GPC4, DUX4L19, DCUN1D5, RP11-536C10.17,
ATXN3L, KIF5A, FOXO1B, GAP43, POM121L2, OTX2, CYP26A1, SYT3, PPP1R1A, ATP1A3, KB-1269D1.8, LLNLR-285B5.1, GALNT12, MED12L, TP53TG3GP, HSPA1B, IGLON5, CLUHP5, PALM3, DRD5, TINAG, XXBAC-BPG32J3.22, ZFP36L1, CBFB, NUDT11,
NLRP2, IGF2BP2, GID8, CARD18, FAM90A7, CDRT15P10, MAGEA10, RNF128, PAX2, CYP1D1P, CH507-236L23.2, CH507-338C24.2, RP11-763B22.7, TP53TG3B, ACOT7, PSMD12, SIX1, KCNH2, UGT2B27P, REEP3, HCRTR2, AGGF1P2, LRRC20, ZNF705CP, IRX4,
RP11-432M8.17, PPM1E, CTD-2319I12.9, MEIOB, ZSCAN1, ISYNA1, NEBL, NMNAT2, AKIRIN1, KIF5C, SUMO1P1, MLLT10P2, ANKRD1, GRIP1, PRKCQ, SLC32A1, TUBB2B, RP11-261B23.1, SMIM17, CCDC63, PSMD2, TOX, WNT7A, TUBB4A, NAP1L2,
RP11-554D14.2, NXT2, CT476828.21, CT476828.5, AC104073.1, CTNNA3, C2orf69P1, NEFH, MYOM2, ABCE1, KCNQ2, KCNS1, LMNB2, FKBP1B, ALDH4A1, CACNG7, GLS2, RP11-420O16.2, SP3P, UCHL1, ZNF705G, LRRC1, RP11-536P16.5, MAB21L2, KASH5,
TRIM49C, SOX15, ZNF518B, ERBB4, PLAAT1, MAGEC1, OLFM3, RNASEH1P2, ISM2, GOLT1A, NETO2, FOXD1, NTF4, STAU1, PREP, KLF7P1, MAP6D1, TRNP1, POPDC3, AL590763.16, PRR36, MLLT10P1, PDE4DIPP1, SH2D5, TGIF2LX,
SYN1, PHLPP1, SERTAD2, PAPOLA, NMS, NAA15, SPRED2, APLN, TRIM48, HSPA8, PIANP, DBNDD2, CRK, PLS1, SMC1B, EDARADD, EFNB3, KCTD17, REPS1, SCG2, RP11-1365D11.1, NF1P7, CAB39, TUBB3, HHIP,
PRKCI, DPP3P2, CSNK2A1, ADGRB1, MAGEE1, CGB7, GALNT14, HOXA4, CST6, SAE1, KCNC3, PPP2R5E, PM20D1, RIMS3, NRG1, PPP4R4, COL17A1, NKX2-5, MBOAT2, RAB19, CDK5R1, MYOZ2, HMGA2, VAX2, PLPBP
